# Atorvastatin

Organism: Mus musculus
Source: miEAA, SM2miR mature

microRNAs (11):
mmu-miR-133a-3p, mmu-miR-199a-5p, mmu-miR-1a-3p, mmu-miR-208a-3p, mmu-miR-214-3p, mmu-miR-21a-5p, mmu-miR-22-3p, mmu-miR-23a-3p, mmu-miR-26a-5p, mmu-miR-499-5p, mmu-miR-9-5p
